ZNF784 (zinc finger protein 784)
Homo sapiens, ChEA3 tissue library, retina

Content: genes co-expressed with the factor in samples of this tissue

Co-expressed genes (300):
ASMTL, SLC25A11, SUMO3, TRAPPC6A, TXN2, COX6B1, DNAL4, NDUFA8, GET3, SAMM50, MRPL40, SMIM26, TOMM7, VEGFB, MAPK3, SGTA, TMEM256, UQCR10, TMEM141, TMEM219, SLC6A8, SNX17, PDK2, VPS25, TMEM143,
NDUFA13, MLST8, ATP5MG, MPDU1, CDPF1, NDUFA1, RHBDD2, DGCR6L, DEXI, NRSN2, RNF167, C19orf53, SOD1, STX5, CDIPT, CHMP2A, SELENOW, FIZ1, AC004754.3, TMEM230, MUL1, THTPA, PRAF2, RNF181, ZBTB45,
KLHL22, NDUFA3, TEX264, MRPL54, BET1L, TFPT, SLC35A4, FIS1, THAP7, ATP6V1F, EHD3, MYG1, IDH3G, PSMB1, LYRM9, FGFRL1, WDR83OS, WBP1, COA3, SNTA1, GOT2, GAMT, MICOS13, LMF1, FAM53B,
UQCRB, ATP6AP1, HEXIM2, AKR7A2, DYRK1B, MED16, RHBDD3, C16orf86, USF2, COPS7A, SLC61A1, YIPF3, ZNF574, TRMT112, TMEM205, GPR108, NDUFA7, ALDOA, HIGD2A, NDUFB7, UQCRFS1, SCAMP3, ACOT8, VPS18, ACO2,
LAMTOR1, CA11, NUDT16L1, NAT14, MPND, SRP14, TMEM9, SNU13, TMEM9B, TRAPPC3, NDUFA11, UBL7, TECR, FBXW9, RANGRF, ECSIT, HDAC11, URM1, PEX11G, SOX15, CLPTM1, CHMP6, LCMT1, TCEAL8, SLC25A6,
EMC7, GPR137, SF3B5, BABAM2, ATP5PO, ARAF, TOM1, HACL2, RP11-343C2.11, LENG1, ESS2, ARFIP2, COPE, RUSF1, PI4K2A, COX7C, TMEM222, MPP2, RP11-326A19.5, RNF40, PEF1, AP2M1, SNX12, ZNF358, ACP5,
PCYT2, NSMCE1, GORASP1, BCAP31, CYB5R1, NUBP1, PNKD, TSC22D4, ZNF319, DMRTC1B, RAB11B, EIF3K, TMEM94, DNAJC4, ALKBH7, SEC14L2, PGAP3, TAB1, TMEM184B, NDUFAF3, EPHX1, ZDHHC4, CFAP184, DCAKD, SPHK2,
JAGN1, GPS2P1, PYGO2, BTBD2, DEAF1, PPP2R1A, GTF2F1, MPV17L2, MRPL34, NR1H2, NDUFB11, GARIN5A, XAB2, GEMIN7, ERG28, NDUFB4, TRAPPC2B, BAIAP2, PEX39, PPP1R11, HDDC3, ABHD14A, UBL5, UBXN6, NAA38,
CSTB, IPO13, BBLN, RP11-889L3.4, TM7SF2, AC007325.4, ALG12, PIP5K1C, PHYHD1, TMEM208, PAQR4, ATP6V0D1, BTD, COX7B, EOLA1, ST6GALNAC2, GHDC, NPAS1, CUTA, NDUFA6, SHBG, CISD1, TBC1D10B, CCDC106, CTC-435M10.3,
B9D1, DAD1, LAMTOR4, ZNF446, CCDC97, ZNF428, GPAA1, PTPA, SLC16A11, TMEM109, DDX49, SCAND1, FKBP8, ELOB, RNASEK, RGS14, PFKL, TUBB4A, MRPL28, SIRT2, ST3GAL4, ZNF524, TM2D2, GDF1, RANBP3,
DCTN3, LYPLA2, ZFPL1, BAIAP2L2, ZDHHC1, FUZ, ZNF416, SLC19A1, SUPT5H, ABCF3, TXNDC11, NUDT14, TREX1, PDZD11, CERS1, NANOS3, COX6A1, ASPNAT, NDUFB10, ISOC2, NUDT2, SYS1, RRAGA, ALDH9A1, SSNA1,
POLR2I, MIEN1, OSBPL1A, SHISA4, SMIM10L2B, EDF1, OGDH, RHOBTB2, LINC03040, PET100, LRRC20, MCRIP1, TMEM120A, SLC25A23, PCIF1, TIMM17B, ZNF511-PRAP1, TMA7, TMEM147, CIC, MRPS18A, TBC1D17, CES2, UROS, PEMT
